# Elevated expression in Myeloma (cell line group)

Organism: Homo sapiens
Source: Human Protein Atlas

Genes (661):
- ABCD2: (group enriched, 8.2 nTPM)
- ACAP1: (group enriched, 17.4 nTPM)
- ACOXL: (cancer enhanced, 6.4 nTPM)
- ACTL8: (cancer enhanced, 27.0 nTPM)
- ADA2: (group enriched, 23.5 nTPM)
- ADAM23: (cancer enhanced, 47.8 nTPM)
- ADM2: (cancer enhanced, 22.0 nTPM)
- ADORA2A: (cancer enhanced, 39.1 nTPM)
- AIM2: (cancer enhanced, 24.0 nTPM)
- AKNA: (group enriched, 45.2 nTPM)
- ALDH1L2: (cancer enhanced, 39.5 nTPM)
- AMPD1: (cancer enriched, 58.4 nTPM)
- ANKDD1A (ankyrin repeat and death domain containing 1A): (cancer enhanced, 10.0 nTPM)
- ANKRD30A: (group enriched, 8.9 nTPM)
- ANKRD37: (cancer enhanced, 64.4 nTPM)
- ANO5 (anoctamin 5): (cancer enhanced, 4.4 nTPM)
- APBB1IP: (group enriched, 25.7 nTPM)
- APOBEC3D: (cancer enhanced, 13.1 nTPM)
- APOBEC3H: (group enriched, 5.6 nTPM)
- APOLTP: (cancer enhanced, 3.8 nTPM)
- ARHGAP30: (group enriched, 129.5 nTPM)
- ARHGAP4: (cancer enhanced, 97.2 nTPM)
- ARHGAP45: (group enriched, 97.1 nTPM)
- ARHGAP9: (group enriched, 13.8 nTPM)
- ARID5A: (group enriched, 47.9 nTPM)
- ASB2: (group enriched, 13.8 nTPM)
- ASTN1: (cancer enhanced, 3.4 nTPM)
- ATP8B2: (cancer enhanced, 105.7 nTPM)
- AVPR1A: (cancer enhanced, 2.8 nTPM)
- B4GALT3: (cancer enriched, 192.4 nTPM)
- BANK1: (cancer enhanced, 11.7 nTPM)
- BATF2: (cancer enriched, 29.4 nTPM)
- BBOX1: (cancer enhanced, 10.2 nTPM)
- BCL2: (cancer enhanced, 68.5 nTPM)
- BEX5: (cancer enhanced, 24.3 nTPM)
- BGLAP: (cancer enhanced, 14.4 nTPM)
- BHLHA15 (basic helix-loop-helix family member a15): (cancer enriched, 56.4 nTPM)
- BHLHE22: (group enriched, 7.6 nTPM)
- BIN2: (group enriched, 48.7 nTPM)
- BMP6: (cancer enhanced, 42.2 nTPM)
- BMP8A: (cancer enhanced, 8.2 nTPM)
- BMP8B: (cancer enhanced, 38.6 nTPM)
- BTG2: (cancer enhanced, 243.1 nTPM)
- BTK: (group enriched, 21.2 nTPM)
- BTLA: (cancer enhanced, 13.3 nTPM)
- BTN2A2: (cancer enhanced, 76.2 nTPM)
- C16orf54: (cancer enhanced, 7.3 nTPM)
- C16orf86: (cancer enhanced, 1.7 nTPM)
- C19orf38: (group enriched, 5.7 nTPM)
- C1orf167: (group enriched, 1.2 nTPM)
- C1QTNF3: (cancer enhanced, 23.9 nTPM)
- C2 (complement C2): (group enriched, 14.9 nTPM)
- C4A: (cancer enhanced, 6.7 nTPM)
- C4B: (cancer enhanced, 3.9 nTPM)
- C5orf58: (cancer enhanced, 8.1 nTPM)
- CACNG6: (cancer enhanced, 11.9 nTPM)
- CALHM1: (cancer enhanced, 3.4 nTPM)
- CALML4 (calmodulin like 4): (cancer enhanced, 61.4 nTPM)
- CALN1: (group enriched, 8.5 nTPM)
- CASP10: (cancer enhanced, 31.0 nTPM)
- CBFA2T3: (group enriched, 21.4 nTPM)
- CCDC110: (cancer enhanced, 11.9 nTPM)
- CCDC187: (cancer enhanced, 5.7 nTPM)
- CCDC69: (group enriched, 60.0 nTPM)
- CCDC73: (cancer enriched, 2.2 nTPM)
- CCDC88B: (group enriched, 15.4 nTPM)
- CCDC88C: (cancer enhanced, 50.1 nTPM)
- CCL3: (cancer enriched, 218.9 nTPM)
- CCL3L3: (group enriched, 9.1 nTPM)
- CCND2: (cancer enhanced, 91.6 nTPM)
- CCR1: (cancer enriched, 57.7 nTPM)
- CCR10: (cancer enriched, 42.2 nTPM)
- CCR2: (cancer enriched, 29.9 nTPM)
- CCR3: (cancer enriched, 3.2 nTPM)
- CCR5: (cancer enhanced, 1.2 nTPM)
- CD180: (group enriched, 11.7 nTPM)
- CD247: (group enriched, 16.1 nTPM)
- CD28: (cancer enriched, 98.6 nTPM)
- CD300A: (cancer enhanced, 12.0 nTPM)
- CD38: (group enriched, 35.3 nTPM)
- CD4: (group enriched, 23.9 nTPM)
- CD48: (cancer enhanced, 458.6 nTPM)
- CD53: (group enriched, 139.8 nTPM)
- CD7: (group enriched, 21.7 nTPM)
- CD74: (group enriched, 1807.4 nTPM)
- CD8B: (group enriched, 33.2 nTPM)
- CD8B2: (group enriched, 18.9 nTPM)
- CEACAM21: (group enriched, 5.8 nTPM)
- CELF2: (cancer enhanced, 50.4 nTPM)
- CEP128: (cancer enhanced, 52.0 nTPM)
- CEP295NL: (cancer enhanced, 4.4 nTPM)
- CFHR3: (cancer enhanced, 2.6 nTPM)
- CHRM3: (cancer enhanced, 8.4 nTPM)
- CIDEB: (cancer enhanced, 10.9 nTPM)
- CIROZ: (cancer enriched, 6.0 nTPM)
- CLEC1B (C-type lectin domain family 1 member B): (group enriched, 4.4 nTPM)
- CLEC2D: (group enriched, 19.4 nTPM)
- CLEC2L: (cancer enhanced, 5.3 nTPM)
- CLEC7A: (cancer enriched, 62.2 nTPM)
- CLEC9A: (group enriched, 3.2 nTPM)
- CLIC2: (cancer enhanced, 33.4 nTPM)
- CNTN5: (cancer enhanced, 1.5 nTPM)
- COL24A1: (cancer enhanced, 4.1 nTPM)
- COL4A3: (cancer enhanced, 7.4 nTPM)
- COL4A4: (cancer enhanced, 9.1 nTPM)
- COMMD3-BMI1: (cancer enhanced, 11.6 nTPM)
- CORO1A: (group enriched, 427.8 nTPM)
- CORO7: (cancer enhanced, 56.8 nTPM)
- COX6A2: (group enriched, 3.3 nTPM)
- CPEB3: (cancer enhanced, 4.5 nTPM)
- CPNE5: (group enriched, 27.6 nTPM)
- CR2: (group enriched, 8.1 nTPM)
- CRLF2: (group enriched, 5.2 nTPM)
- CRYBB1: (cancer enriched, 12.6 nTPM)
- CSF2RB: (group enriched, 15.2 nTPM)
- CT45A3: (cancer enhanced, 17.5 nTPM)
- CT45A5: (cancer enhanced, 29.2 nTPM)
- CT47A1: (cancer enhanced, 2.3 nTPM)
- CT47A12: (cancer enhanced, 2.6 nTPM)
- CT47A6: (cancer enhanced, 1.3 nTPM)
- CT55: (cancer enhanced, 3.7 nTPM)
- CTAG1A: (cancer enhanced, 145.3 nTPM)
- CTAG1B: (cancer enriched, 64.7 nTPM)
- CTNNA2: (group enriched, 8.7 nTPM)
- CTSS: (cancer enhanced, 33.2 nTPM)
- CX3CR1: (cancer enriched, 16.7 nTPM)
- CXCR3: (cancer enhanced, 3.7 nTPM)
- CXCR4: (group enriched, 151.1 nTPM)
- CXXC4: (cancer enhanced, 8.7 nTPM)
- CYSLTR1 (cysteinyl leukotriene receptor 1): (group enriched, 7.0 nTPM)
- CYTH4: (group enriched, 12.2 nTPM)
- CYTIP: (group enriched, 106.5 nTPM)
- DAZ1: (group enriched, 2.4 nTPM)
- DAZ4: (cancer enhanced, 15.5 nTPM)
- DCAF4L2 (DDB1 and CUL4 associated factor 4 like 2): (cancer enhanced, 7.5 nTPM)
- DCC: (group enriched, 23.2 nTPM)
- DDN: (cancer enhanced, 11.7 nTPM)
- DDX53: (cancer enhanced, 1.4 nTPM)
- DEF6: (cancer enhanced, 41.2 nTPM)
- DENND1C: (group enriched, 8.7 nTPM)
- DENND2C: (cancer enhanced, 10.2 nTPM)
- DEPTOR: (cancer enriched, 105.1 nTPM)
- DERL3: (cancer enriched, 39.7 nTPM)
- DNAAF1 (dynein axonemal assembly factor 1): (cancer enhanced, 1.0 nTPM)
- DNAJC1: (cancer enhanced, 135.5 nTPM)
- DOCK2: (group enriched, 38.0 nTPM)
- DOCK8: (group enriched, 19.4 nTPM)
- DOK2: (group enriched, 11.1 nTPM)
- DOK3: (group enriched, 24.7 nTPM)
- DUSP22: (cancer enhanced, 134.6 nTPM)
- DUX4 (double homeobox 4): (cancer enriched, 10.2 nTPM)
- E2F2: (cancer enhanced, 22.1 nTPM)
- EAF2 (ELL associated factor 2): (group enriched, 61.4 nTPM)
- EDEM3: (cancer enhanced, 76.1 nTPM)
- EDNRB: (group enriched, 84.2 nTPM)
- EIF2AK3: (cancer enhanced, 30.7 nTPM)
- ELMO1: (cancer enhanced, 81.9 nTPM)
- ENAM: (cancer enhanced, 2.8 nTPM)
- ENPP6: (cancer enhanced, 1.3 nTPM)
- ENPP7: (cancer enriched, 1.5 nTPM)
- ENSG00000265118: (group enriched, 3.1 nTPM)
- ENSG00000281179: (group enriched, 3.5 nTPM)
- EPHA6: (cancer enhanced, 11.1 nTPM)
- ERAS: (cancer enhanced, 1.1 nTPM)
- ERMN: (cancer enhanced, 6.3 nTPM)
- ERN1: (cancer enriched, 91.4 nTPM)
- EVI2A: (cancer enhanced, 68.8 nTPM)
- EVI2B: (group enriched, 68.3 nTPM)
- EYA2 (EYA transcriptional coactivator and phosphatase 2): (cancer enhanced, 23.8 nTPM)
- FAM133A: (group enriched, 13.5 nTPM)
- FAM178B: (cancer enhanced, 7.0 nTPM)
- FAM78A: (group enriched, 17.1 nTPM)
- FAM9B: (group enriched, 5.5 nTPM)
- FCER2: (group enriched, 41.1 nTPM)
- FCHO1: (group enriched, 22.3 nTPM)
- FCMR: (group enriched, 45.1 nTPM)
- FCRL2: (group enriched, 5.3 nTPM)
- FCRL5: (group enriched, 7.2 nTPM)
- FERMT3 (FERM domain containing kindlin 3): (cancer enhanced, 55.6 nTPM)
- FGD2: (group enriched, 3.2 nTPM)
- FGFR3: (cancer enhanced, 150.3 nTPM)
- FGR: (group enriched, 17.9 nTPM)
- FKBP11: (cancer enhanced, 357.0 nTPM)
- FLI1: (cancer enhanced, 29.4 nTPM)
- FMNL1: (group enriched, 116.9 nTPM)
- FMO3 (flavin containing dimethylaniline monoxygenase 3): (cancer enhanced, 2.1 nTPM)
- FMR1NB: (group enriched, 11.8 nTPM)
- FRZB: (cancer enhanced, 23.1 nTPM)
- GABRB2: (cancer enhanced, 1.8 nTPM)
- GABRG1: (group enriched, 2.3 nTPM)
- GABRR2: (cancer enriched, 5.0 nTPM)
- GAGE12C: (group enriched, 42.8 nTPM)
- GAGE12D: (group enriched, 42.8 nTPM)
- GAGE12E: (group enriched, 136.7 nTPM)
- GAGE12H: (group enriched, 98.7 nTPM)
- GAGE12J: (cancer enhanced, 87.5 nTPM)
- GAS2: (cancer enriched, 64.1 nTPM)
- GIMAP8: (group enriched, 1.2 nTPM)
- GLCCI1: (cancer enhanced, 49.0 nTPM)
- GLDC: (cancer enhanced, 39.3 nTPM)
- GLYATL1B: (group enriched, 1.4 nTPM)
- GMFG: (group enriched, 271.4 nTPM)
- GNG7: (group enriched, 28.9 nTPM)
- GOLGA6L2: (cancer enriched, 1.2 nTPM)
- GOLGA8S: (cancer enriched, 21.0 nTPM)
- GPR132: (cancer enhanced, 7.9 nTPM)
- GPR171: (group enriched, 4.1 nTPM)
- GPR63 (G protein-coupled receptor 63): (cancer enhanced, 10.0 nTPM)
- GPRC5D (G protein-coupled receptor class C group 5 member D): (cancer enriched, 60.8 nTPM)
- GPRIN3: (cancer enriched, 28.5 nTPM)
- GRIK4: (cancer enriched, 4.2 nTPM)
- GRM3: (cancer enhanced, 1.3 nTPM)
- GTSF1: (cancer enhanced, 100.4 nTPM)
- H1-2: (cancer enhanced, 366.4 nTPM)
- H2AC18: (group enriched, 30.4 nTPM)
- H2BK1 (H2B.K variant histone 1): (cancer enhanced, 1.9 nTPM)
- H4C9: (cancer enhanced, 12.5 nTPM)
- HBD: (group enriched, 39.7 nTPM)
- HCLS1: (group enriched, 214.2 nTPM)
- HCST: (group enriched, 35.3 nTPM)
- HERPUD1: (cancer enhanced, 300.3 nTPM)
- HLA-DPA1: (cancer enhanced, 115.4 nTPM)
- HLA-DRA: (group enriched, 126.2 nTPM)
- HRC: (group enriched, 7.7 nTPM)
- HRH2: (cancer enhanced, 3.5 nTPM)
- HSH2D (hematopoietic SH2 domain containing): (group enriched, 29.7 nTPM)
- HSPA1B: (cancer enhanced, 7.1 nTPM)
- HTR2C: (cancer enhanced, 2.6 nTPM)
- HVCN1: (group enriched, 30.4 nTPM)
- ICAM2: (cancer enhanced, 73.0 nTPM)
- ICAM3: (cancer enhanced, 120.8 nTPM)
- IFNAR2: (cancer enhanced, 108.5 nTPM)
- IFNAR2-IL10RB: (cancer enhanced, 2.3 nTPM)
- IGF1: (group enriched, 22.2 nTPM)
- IGFLR1: (cancer enhanced, 17.3 nTPM)
- IGHA1: (cancer enriched, 1517.6 nTPM)
- IGHA2: (cancer enriched, 47.8 nTPM)
- IGHD: (cancer enriched, 1117.7 nTPM)
- IGHD2-2: (group enriched, 7.5 nTPM)
- IGHE: (cancer enriched, 138.8 nTPM)
- IGHG1: (cancer enriched, 1184.5 nTPM)
- IGHG2: (group enriched, 54.1 nTPM)
- IGHG4: (group enriched, 34.1 nTPM)
- IGHJ1: (group enriched, 1.5 nTPM)
- IGHJ2: (cancer enriched, 566.2 nTPM)
- IGHJ3: (cancer enriched, 88.4 nTPM)
- IGHJ4: (group enriched, 2140.2 nTPM)
- IGHJ5: (group enriched, 241.1 nTPM)
- IGHV1-2: (cancer enriched, 578.3 nTPM)
- IGHV1-3 (immunoglobulin heavy variable 1-3): (cancer enriched, 733.0 nTPM)
- IGHV1-46: (cancer enriched, 18.8 nTPM)
- IGHV1OR15-1: (group enriched, 3.5 nTPM)
- IGHV2-5 (immunoglobulin heavy variable 2-5): (cancer enriched, 1988.3 nTPM)
- IGHV3-23: (cancer enriched, 724.1 nTPM)
- IGHV3-30: (cancer enriched, 279.8 nTPM)
- IGHV3-48: (group enriched, 21.6 nTPM)
- IGHV3-66: (group enriched, 7.2 nTPM)
- IGHV3-7: (group enriched, 182.7 nTPM)
- IGHV3-73: (group enriched, 32.8 nTPM)
- IGHV3OR16-17: (cancer enriched, 8.4 nTPM)
- IGHV3OR16-8: (cancer enriched, 3.1 nTPM)
- IGHV4-28: (cancer enriched, 3.4 nTPM)
- IGHV4-30-2: (cancer enriched, 35.4 nTPM)
- IGHV4-39 (immunoglobulin heavy variable 4-39): (group enriched, 52.8 nTPM)
- IGHV4-4: (group enriched, 69.5 nTPM)
- IGKC: (cancer enriched, 27290.2 nTPM)
- IGKJ1: (group enriched, 2236.6 nTPM)
- IGKJ2 (immunoglobulin kappa joining 2): (group enriched, 231.2 nTPM)
- IGKJ3: (group enriched, 454.5 nTPM)
- IGKJ4: (cancer enriched, 3755.6 nTPM)
- IGKJ5: (group enriched, 381.9 nTPM)
- IGKV1-12: (cancer enhanced, 2.7 nTPM)
- IGKV1-16: (cancer enriched, 129.4 nTPM)
- IGKV1-33: (group enriched, 47.8 nTPM)
- IGKV1-37: (group enriched, 2.3 nTPM)
- IGKV1-39: (cancer enriched, 134.5 nTPM)
- IGKV1-5: (cancer enriched, 751.6 nTPM)
- IGKV1-6: (group enriched, 1.2 nTPM)
- IGKV1D-13: (cancer enriched, 22.3 nTPM)
- IGKV1D-17: (group enriched, 1.2 nTPM)
- IGKV1D-37: (cancer enriched, 260.3 nTPM)
- IGKV1D-39: (cancer enriched, 5094.4 nTPM)
- IGKV1D-43: (cancer enhanced, 2.3 nTPM)
- IGKV1D-8: (group enriched, 1.1 nTPM)
- IGKV1OR2-108: (cancer enhanced, 5.1 nTPM)
- IGKV2D-29: (group enriched, 2.4 nTPM)
- IGKV2D-40: (cancer enriched, 2773.4 nTPM)
- IGKV3-11: (cancer enriched, 5519.7 nTPM)
- IGKV3-15: (cancer enriched, 745.1 nTPM)
- IGKV3-20: (group enriched, 1322.2 nTPM)
- IGKV3-7: (cancer enriched, 27.2 nTPM)
- IGKV3D-11: (cancer enriched, 396.6 nTPM)
- IGKV3D-15: (cancer enriched, 3660.7 nTPM)
- IGKV3D-20: (cancer enriched, 2737.4 nTPM)
- IGKV3D-7: (group enriched, 3.7 nTPM)
- IGKV3OR2-268: (group enriched, 40.1 nTPM)
- IGKV6-21: (cancer enriched, 1.0 nTPM)
- IGLC1 (immunoglobulin lambda constant 1): (cancer enriched, 14011.1 nTPM)
- IGLC2: (cancer enriched, 14457.7 nTPM)
- IGLC3: (cancer enriched, 12802.2 nTPM)
- IGLC7: (cancer enriched, 3425.5 nTPM)
- IGLJ1 (immunoglobulin lambda joining 1): (cancer enriched, 966.9 nTPM)
- IGLJ2: (group enriched, 122.9 nTPM)
- IGLJ3: (cancer enriched, 549.2 nTPM)
- IGLJ4: (cancer enhanced, 3.7 nTPM)
- IGLJ5: (group enriched, 2.2 nTPM)
- IGLL5: (cancer enriched, 1179.4 nTPM)
- IGLV1-40: (cancer enriched, 2249.4 nTPM)
- IGLV1-44: (group enriched, 93.6 nTPM)
- IGLV1-47: (cancer enriched, 3497.7 nTPM)
- IGLV1-50: (group enriched, 4.3 nTPM)
- IGLV1-51: (group enriched, 189.3 nTPM)
- IGLV2-11: (cancer enriched, 2659.7 nTPM)
- IGLV2-14: (cancer enriched, 6526.2 nTPM)
- IGLV2-18 (immunoglobulin lambda variable 2-18): (cancer enriched, 5114.0 nTPM)
- IGLV2-23: (cancer enriched, 4664.0 nTPM)
- IGLV2-8: (cancer enriched, 4571.8 nTPM)
- IGLV3-10: (cancer enriched, 3522.7 nTPM)
- IGLV3-16: (cancer enriched, 61.3 nTPM)
- IGLV3-21: (cancer enriched, 691.2 nTPM)
- IGLV3-22: (cancer enriched, 3.0 nTPM)
- IGLV3-25: (cancer enriched, 1932.5 nTPM)
- IGLV3-9: (cancer enriched, 5.0 nTPM)
- IGLV4-3: (group enriched, 79.8 nTPM)
- IGLV5-45: (cancer enriched, 2.2 nTPM)
- IGLV5-48: (cancer enhanced, 1.3 nTPM)
- IGSF11: (group enriched, 4.9 nTPM)
- IKZF1: (group enriched, 44.5 nTPM)
- IKZF3: (group enriched, 33.3 nTPM)
- IL10RA (interleukin 10 receptor subunit alpha): (cancer enhanced, 13.1 nTPM)
- IL12RB1 (interleukin 12 receptor subunit beta 1): (group enriched, 26.5 nTPM)
- IL16: (group enriched, 44.7 nTPM)
- IL21R: (cancer enhanced, 24.7 nTPM)
- IL2RG: (group enriched, 354.9 nTPM)
- IL4I1: (cancer enhanced, 18.6 nTPM)
- IL5RA: (cancer enhanced, 8.5 nTPM)
- IL6R: (cancer enhanced, 83.8 nTPM)
- INHBC: (cancer enhanced, 4.9 nTPM)
- INHBE: (cancer enriched, 76.4 nTPM)
- INPP4A: (cancer enhanced, 79.4 nTPM)
- INSIG1: (cancer enhanced, 314.2 nTPM)
- INSR: (cancer enhanced, 24.6 nTPM)
- IRAG2 (inositol 1,4,5-triphosphate receptor associated 2): (group enriched, 123.7 nTPM)
- IRF4: (group enriched, 389.3 nTPM)
- ISG20: (cancer enhanced, 113.2 nTPM)
- ITGA4: (cancer enhanced, 80.8 nTPM)
- ITGA8: (cancer enhanced, 13.8 nTPM)
- ITGAL: (group enriched, 52.9 nTPM)
- ITGB7: (cancer enriched, 982.6 nTPM)
- ITM2A: (group enriched, 57.1 nTPM)
- IZUMO4: (group enriched, 6.9 nTPM)
- JAK3: (group enriched, 9.4 nTPM)
- JAKMIP1: (group enriched, 9.4 nTPM)
- JCHAIN: (cancer enriched, 12971.3 nTPM)
- JSRP1: (cancer enriched, 154.3 nTPM)
- KBTBD8: (group enriched, 16.2 nTPM)
- KCNA2: (group enriched, 3.0 nTPM)
- KCNA3: (cancer enriched, 5.6 nTPM)
- KCNK12: (group enriched, 1.6 nTPM)
- KCNN3: (group enriched, 37.2 nTPM)
- KIF21B (kinesin family member 21B): (group enriched, 75.3 nTPM)
- KISS1R: (cancer enhanced, 13.1 nTPM)
- KLF2: (cancer enhanced, 61.1 nTPM)
- KLHL32: (cancer enhanced, 1.6 nTPM)
- KLHL6: (group enriched, 27.1 nTPM)
- KLRF2: (group enriched, 5.2 nTPM)
- KRTAP20-4: (cancer enhanced, 1.1 nTPM)
- LAIR1: (group enriched, 2.3 nTPM)
- LAMP5: (group enriched, 90.7 nTPM)
- LAX1: (cancer enriched, 40.5 nTPM)
- LEFTY2: (group enriched, 17.9 nTPM)
- LGALS14: (cancer enhanced, 4.5 nTPM)
- LILRB1: (group enriched, 3.3 nTPM)
- LILRB4: (cancer enriched, 28.0 nTPM)
- LIME1: (cancer enriched, 158.1 nTPM)
- LOC728743: (cancer enhanced, 16.4 nTPM)
- LRRC14B: (group enriched, 16.2 nTPM)
- LSP1: (group enriched, 161.8 nTPM)
- LTF: (cancer enhanced, 2.9 nTPM)
- LUZP4: (cancer enhanced, 1.1 nTPM)
- LY75: (cancer enhanced, 18.0 nTPM)
- LY75-CD302: (cancer enhanced, 4.2 nTPM)
- LY9: (cancer enhanced, 38.0 nTPM)
- MAEL: (group enriched, 9.1 nTPM)
- MAF: (cancer enriched, 58.6 nTPM)
- MAGEA1: (cancer enhanced, 66.3 nTPM)
- MAGEA9: (cancer enhanced, 4.1 nTPM)
- MAGEB1: (cancer enhanced, 9.3 nTPM)
- MAGEB16: (cancer enriched, 4.3 nTPM)
- MAGEC1: (cancer enhanced, 29.3 nTPM)
- MAGEC3: (cancer enhanced, 2.2 nTPM)
- MAGEH1 (MAGE family member H1): (cancer enhanced, 57.6 nTPM)
- MAGI2: (cancer enhanced, 5.5 nTPM)
- MALRD1: (cancer enhanced, 2.0 nTPM)
- MAN1A1: (cancer enhanced, 117.4 nTPM)
- MAP4K1: (group enriched, 29.8 nTPM)
- MEF2C: (cancer enhanced, 177.5 nTPM)
- MEI1: (cancer enhanced, 13.7 nTPM)
- MEP1B: (group enriched, 2.3 nTPM)
- MFNG: (group enriched, 119.2 nTPM)
- MGAT3: (cancer enhanced, 58.3 nTPM)
- MLC1: (group enriched, 63.1 nTPM)
- MORC1: (cancer enriched, 2.9 nTPM)
- MS4A15: (cancer enhanced, 2.9 nTPM)
- MS4A4A: (cancer enhanced, 11.2 nTPM)
- MT1H (metallothionein 1H): (cancer enhanced, 12.0 nTPM)
- MYBPC2: (group enriched, 45.1 nTPM)
- MYCL: (cancer enhanced, 31.7 nTPM)
- MYOM2: (group enriched, 7.3 nTPM)
- MZB1: (cancer enriched, 759.0 nTPM)
- N4BP2L1: (group enriched, 20.7 nTPM)
- NAA11: (cancer enhanced, 7.0 nTPM)
- NAP1L2: (cancer enhanced, 9.2 nTPM)
- NDNF: (cancer enhanced, 15.6 nTPM)
- NLRP1: (cancer enhanced, 20.5 nTPM)
- NLRP11 (NLR family pyrin domain containing 11): (group enriched, 20.3 nTPM)
- NLRP6: (cancer enhanced, 2.1 nTPM)
- NPIPB6: (cancer enhanced, 4.7 nTPM)
- NPIPB8 (nuclear pore complex interacting protein family member B8): (cancer enhanced, 1.4 nTPM)
- NPIPB9 (nuclear pore complex interacting protein family member B9): (cancer enhanced, 1.6 nTPM)
- NRG3: (cancer enhanced, 2.1 nTPM)
- NRROS: (cancer enhanced, 36.6 nTPM)
- NUGGC: (group enriched, 17.2 nTPM)
- NXF2B: (cancer enhanced, 3.0 nTPM)
- OCSTAMP: (cancer enriched, 4.7 nTPM)
- OLIG1: (cancer enhanced, 3.7 nTPM)
- OR4C6: (cancer enhanced, 1.8 nTPM)
- OTOGL: (cancer enhanced, 1.5 nTPM)
- OXCT2: (cancer enhanced, 8.9 nTPM)
- P2RX1: (group enriched, 15.5 nTPM)
- P2RX7: (cancer enhanced, 15.3 nTPM)
- P2RY10: (group enriched, 17.4 nTPM)
- P2RY8: (group enriched, 49.0 nTPM)
- PABPN1L: (cancer enhanced, 1.2 nTPM)
- PACSIN1 (protein kinase C and casein kinase substrate in neurons 1): (cancer enhanced, 21.9 nTPM)
- PAGE1: (cancer enhanced, 58.6 nTPM)
- PAGE2: (cancer enhanced, 150.9 nTPM)
- PAGE2B: (cancer enhanced, 151.8 nTPM)
- PAGE4: (group enriched, 7.7 nTPM)
- PAGE5: (cancer enhanced, 233.0 nTPM)
- PAQR6: (cancer enhanced, 27.1 nTPM)
- PARM1 (prostate androgen-regulated mucin-like protein 1): (cancer enhanced, 39.2 nTPM)
- PASD1: (cancer enhanced, 9.0 nTPM)
- PATL2: (group enriched, 11.9 nTPM)
- PBXIP1: (cancer enhanced, 188.5 nTPM)
- PCDH12: (cancer enhanced, 3.4 nTPM)
- PCP4 (Purkinje cell protein 4): (cancer enhanced, 69.4 nTPM)
- PDE1B: (group enriched, 2.6 nTPM)
- PDIA2: (cancer enhanced, 26.1 nTPM)
- PDK1: (cancer enhanced, 69.6 nTPM)
- PDLIM3: (cancer enhanced, 25.2 nTPM)
- PDZRN4: (cancer enhanced, 1.3 nTPM)
- PGPEP1L: (cancer enhanced, 1.1 nTPM)
- PHACTR1: (cancer enhanced, 29.5 nTPM)
- PIK3CG: (group enriched, 22.5 nTPM)
- PIM2: (cancer enriched, 827.3 nTPM)
- PIP5KL1: (cancer enhanced, 10.7 nTPM)
- PLA2G2D: (group enriched, 1.8 nTPM)
- PLAAT2 (phospholipase A and acyltransferase 2): (cancer enhanced, 30.0 nTPM)
- PLCG2: (group enriched, 29.1 nTPM)
- PLCL2: (group enriched, 9.4 nTPM)
- PLD4: (group enriched, 37.5 nTPM)
- PLEK: (group enriched, 58.9 nTPM)
- PLXNC1: (cancer enhanced, 34.9 nTPM)
- PNMA5: (group enriched, 76.3 nTPM)
- POU2AF1: (group enriched, 242.2 nTPM)
- POU2F2: (group enriched, 32.3 nTPM)
- PPP1R16B: (group enriched, 27.4 nTPM)
- PPP4R3C: (cancer enhanced, 1.5 nTPM)
- PRDM1: (cancer enriched, 91.1 nTPM)
- PRDM9: (cancer enhanced, 2.2 nTPM)
- PROK2: (cancer enhanced, 5.7 nTPM)
- PRR33 (proline rich 33): (group enriched, 2.9 nTPM)
- PRSS1: (cancer enhanced, 25.9 nTPM)
- PRSS2: (cancer enhanced, 203.2 nTPM)
- PRSS51: (cancer enhanced, 9.7 nTPM)
- PSMA8: (group enriched, 3.9 nTPM)
- PTK2B (protein tyrosine kinase 2 beta): (group enriched, 126.4 nTPM)
- PTP4A3: (cancer enhanced, 27.3 nTPM)
- PTPN22 (protein tyrosine phosphatase non-receptor type 22): (group enriched, 12.8 nTPM)
- PTPN6: (group enriched, 80.7 nTPM)
- PTPN7: (group enriched, 52.7 nTPM)
- PTPRCAP: (group enriched, 81.4 nTPM)
- PVALB: (group enriched, 56.0 nTPM)
- QPCT: (group enriched, 99.3 nTPM)
- RAB33A: (group enriched, 34.3 nTPM)
- RAB36: (cancer enhanced, 20.9 nTPM)
- RAB37 (RAB37, member RAS oncogene family): (cancer enhanced, 22.4 nTPM)
- RAB39B: (cancer enhanced, 13.7 nTPM)
- RASAL3: (group enriched, 29.9 nTPM)
- RASGRP1: (group enriched, 6.6 nTPM)
- RASGRP3: (group enriched, 43.2 nTPM)
- RASSF5: (group enriched, 81.2 nTPM)
- RBM46: (cancer enriched, 5.6 nTPM)
- RBMY1F: (cancer enriched, 3.6 nTPM)
- RBMY1J: (cancer enriched, 1.1 nTPM)
- RCSD1: (group enriched, 96.7 nTPM)
- RELN: (cancer enhanced, 11.2 nTPM)
- RENBP: (group enriched, 18.2 nTPM)
- RFPL3: (cancer enhanced, 2.1 nTPM)
- RGS1: (cancer enhanced, 117.1 nTPM)
- RGS16: (cancer enhanced, 64.5 nTPM)
- RGS6: (cancer enhanced, 5.5 nTPM)
- RHOH: (group enriched, 49.9 nTPM)
- RHOXF2: (group enriched, 10.9 nTPM)
- RHOXF2B: (group enriched, 37.2 nTPM)
- RNASE6: (group enriched, 9.0 nTPM)
- RNF122: (cancer enhanced, 39.2 nTPM)
- RORA: (cancer enhanced, 25.2 nTPM)
- RPH3A: (group enriched, 7.4 nTPM)
- RRAGD: (cancer enhanced, 28.0 nTPM)
- RUNX2: (cancer enhanced, 29.5 nTPM)
- RUNX3: (cancer enhanced, 38.2 nTPM)
- S1PR4: (group enriched, 24.7 nTPM)
- SAGE1: (cancer enhanced, 6.5 nTPM)
- SAMD9L: (cancer enhanced, 24.9 nTPM)
- SCNN1B: (group enriched, 32.1 nTPM)
- SEC11C: (cancer enhanced, 868.3 nTPM)
- SELL: (group enriched, 15.1 nTPM)
- SELPLG: (cancer enhanced, 231.6 nTPM)
- SEMA4A: (cancer enhanced, 105.7 nTPM)
- SEPTIN1: (group enriched, 30.6 nTPM)
- SEPTIN6: (group enriched, 126.1 nTPM)
- SERPINB10: (cancer enhanced, 4.1 nTPM)
- SETBP1: (cancer enhanced, 14.2 nTPM)
- SFMBT2: (cancer enhanced, 17.5 nTPM)
- SH2B2: (group enriched, 52.2 nTPM)
- SH2D1A: (cancer enhanced, 7.4 nTPM)
- SH2D2A: (group enriched, 13.0 nTPM)
- SH2D3C: (group enriched, 27.0 nTPM)
- SHISAL2A: (group enriched, 4.8 nTPM)
- SIDT1: (cancer enhanced, 7.2 nTPM)
- SIGLEC7: (group enriched, 4.5 nTPM)
- SIGLEC9: (group enriched, 3.1 nTPM)
- SKAP1: (cancer enhanced, 20.8 nTPM)
- SLA: (group enriched, 17.4 nTPM)
- SLAIN1: (cancer enhanced, 57.0 nTPM)
- SLAMF7: (cancer enriched, 188.3 nTPM)
- SLC17A9: (cancer enhanced, 29.4 nTPM)
- SLC1A4: (cancer enhanced, 90.8 nTPM)
- SLC22A31: (cancer enhanced, 11.7 nTPM)
- SLC22A9: (group enriched, 1.7 nTPM)
- SLC23A1: (group enriched, 20.5 nTPM)
- SLC25A20: (cancer enhanced, 64.4 nTPM)
- SLC25A42: (cancer enhanced, 22.5 nTPM)
- SLC25A45: (cancer enhanced, 13.3 nTPM)
- SLC25A53: (cancer enhanced, 2.8 nTPM)
- SLC2A5: (group enriched, 32.2 nTPM)
- SLC38A5 (solute carrier family 38 member 5): (cancer enhanced, 246.7 nTPM)
- SLC9A9: (cancer enhanced, 9.3 nTPM)
- SMARCB1 (SWI/SNF related BAF chromatin remodeling complex subunit B1): (cancer enhanced, 24.4 nTPM)
- SNX20: (group enriched, 5.8 nTPM)
- SOHLH1: (cancer enhanced, 9.3 nTPM)
- SP140 (SP140 nuclear body protein): (group enriched, 18.6 nTPM)
- SPACA3: (cancer enriched, 8.3 nTPM)
- SPAG6: (cancer enhanced, 6.8 nTPM)
- SPATA31C2: (cancer enhanced, 1.1 nTPM)
- SPINK2: (group enriched, 13.7 nTPM)
- SPN: (cancer enhanced, 49.9 nTPM)
- SSTR3: (cancer enriched, 23.4 nTPM)
- SSX1: (cancer enhanced, 50.5 nTPM)
- SSX4B: (group enriched, 9.5 nTPM)
- ST3GAL6: (group enriched, 32.4 nTPM)
- ST6GAL1: (cancer enhanced, 151.6 nTPM)
- ST8SIA2: (group enriched, 7.8 nTPM)
- ST8SIA4 (ST8 alpha-N-acetyl-neuraminide alpha-2,8-sialyltransferase 4): (cancer enhanced, 17.3 nTPM)
- STARD5: (cancer enhanced, 4.5 nTPM)
- STAT4: (cancer enhanced, 7.8 nTPM)
- STS: (cancer enhanced, 35.2 nTPM)
- SUSD3: (group enriched, 22.9 nTPM)
- SYCP3: (cancer enriched, 7.4 nTPM)
- SYNE3: (cancer enhanced, 14.8 nTPM)
- TAGAP: (group enriched, 7.5 nTPM)
- TAS1R1 (taste 1 receptor member 1): (cancer enriched, 1.7 nTPM)
- TAS1R3 (taste 1 receptor member 3): (cancer enhanced, 7.0 nTPM)
- TASL: (group enriched, 20.4 nTPM)
- TDRD12: (cancer enhanced, 2.3 nTPM)
- TDRD15 (tudor domain containing 15): (cancer enriched, 1.0 nTPM)
- TEC (tec protein tyrosine kinase): (cancer enhanced, 12.4 nTPM)
- TENT5C: (cancer enriched, 126.2 nTPM)
- TERT: (cancer enhanced, 2.7 nTPM)
- TEX14: (cancer enhanced, 2.1 nTPM)
- TEX19: (cancer enhanced, 25.0 nTPM)
- TGIF2LX: (cancer enhanced, 3.1 nTPM)
- THEMIS: (cancer enhanced, 6.9 nTPM)
- TIFA: (cancer enhanced, 70.3 nTPM)
- TIGIT: (group enriched, 2.0 nTPM)
- TIMD4: (group enriched, 10.3 nTPM)
- TKTL1: (cancer enhanced, 6.8 nTPM)
- TLR7: (group enriched, 5.5 nTPM)
- TLR9: (cancer enhanced, 6.4 nTPM)
- TM6SF1: (group enriched, 3.5 nTPM)
- TMC8: (group enriched, 52.8 nTPM)
- TMEM247: (cancer enhanced, 1.3 nTPM)
- TMEM255A: (cancer enhanced, 13.1 nTPM)
- TMEM273: (group enriched, 6.5 nTPM)
- TMEM72: (cancer enriched, 3.7 nTPM)
- TMT1A: (cancer enhanced, 88.0 nTPM)
- TNFAIP3: (cancer enhanced, 76.7 nTPM)
- TNFAIP8: (cancer enhanced, 126.8 nTPM)
- TNFRSF13B: (group enriched, 110.9 nTPM)
- TNFRSF17 (TNF receptor superfamily member 17): (cancer enriched, 608.0 nTPM)
- TNFRSF18: (cancer enhanced, 25.5 nTPM)
- TNN: (cancer enhanced, 1.6 nTPM)
- TP53INP1: (group enriched, 94.8 nTPM)
- TPO: (group enriched, 4.7 nTPM)
- TPTEP2-CSNK1E: (cancer enhanced, 25.0 nTPM)
- TRAF3IP3: (group enriched, 70.7 nTPM)
- TRAJ35: (cancer enhanced, 2.3 nTPM)
- TRAJ47: (group enriched, 1.1 nTPM)
- TRAT1: (cancer enhanced, 2.8 nTPM)
- TRAV22: (cancer enhanced, 1.2 nTPM)
- TRBJ2-2P: (group enriched, 13.7 nTPM)
- TRBJ2-3: (group enriched, 45.1 nTPM)
- TRBJ2-4: (group enriched, 6.0 nTPM)
- TRBV29-1: (cancer enriched, 1.4 nTPM)
- TREML2: (cancer enhanced, 13.3 nTPM)
- TRGV1: (group enriched, 2.2 nTPM)
- TRGV2: (group enriched, 3.4 nTPM)
- TRGV3: (group enriched, 7.8 nTPM)
- TRGV4: (group enriched, 8.3 nTPM)
- TRGV5: (cancer enhanced, 8.0 nTPM)
- TRIB1: (cancer enhanced, 114.7 nTPM)
- TRIM69: (cancer enhanced, 2.2 nTPM)
- TRIM72: (cancer enhanced, 12.1 nTPM)
- TRPM8: (group enriched, 7.1 nTPM)
- TRPV3: (cancer enhanced, 3.0 nTPM)
- TSC22D3: (cancer enhanced, 150.0 nTPM)
- TSHR: (cancer enhanced, 10.0 nTPM)
- TSPY1: (cancer enriched, 18.8 nTPM)
- TSPY10: (cancer enriched, 5.7 nTPM)
- TSPY2: (cancer enriched, 8.5 nTPM)
- TSPY3 (testis specific protein Y-linked 3): (cancer enriched, 13.3 nTPM)
- TSPY4: (cancer enriched, 153.6 nTPM)
- TSPY8: (cancer enriched, 9.2 nTPM)
- TSPY9: (cancer enriched, 74.0 nTPM)
- TUBA3C (tubulin alpha 3c): (cancer enhanced, 25.3 nTPM)
- TXNDC11: (cancer enhanced, 175.3 nTPM)
- TXNDC5: (cancer enriched, 2947.3 nTPM)
- UBE2J1: (cancer enhanced, 226.1 nTPM)
- UBE2QL1: (cancer enhanced, 15.8 nTPM)
- UGT2A1: (group enriched, 1.4 nTPM)
- UGT2B17: (group enriched, 7.1 nTPM)
- UNC13C: (group enriched, 57.6 nTPM)
- USP2: (cancer enhanced, 14.9 nTPM)
- UTS2R: (cancer enhanced, 22.0 nTPM)
- VAV1: (group enriched, 68.3 nTPM)
- WAS: (group enriched, 51.7 nTPM)
- WHRN: (cancer enhanced, 61.9 nTPM)
- WIPF1: (cancer enhanced, 104.8 nTPM)
- WNT10B: (cancer enhanced, 18.6 nTPM)
- XBP1: (cancer enhanced, 628.2 nTPM)
- XK: (cancer enhanced, 12.3 nTPM)
- XKR3: (group enriched, 7.0 nTPM)
- XKR6: (cancer enhanced, 4.0 nTPM)
- ZBP1: (cancer enriched, 47.0 nTPM)
- ZBTB32: (group enriched, 3.8 nTPM)
- ZBTB38: (cancer enhanced, 324.3 nTPM)
- ZC2HC1B (zinc finger C2HC-type containing 1B): (cancer enriched, 2.1 nTPM)
- ZNF275 (zinc finger protein 275): (cancer enhanced, 28.0 nTPM)
- ZP3: (cancer enhanced, 42.4 nTPM)
